Organism: Rattus norvegicus
Source: Gene Ontology annotations
Aspect: biological process
Evidence codes: ISO sequence orthology

Genes annotated directly (2):
- Prdx2 (peroxiredoxin 2): acts upstream of or within, ISO
- Lipa (lipase A, lysosomal acid type): acts upstream of or within, ISO

GO term: respiratory burst involved in inflammatory response
A phase of elevated metabolic activity, during which oxygen consumption increases following a stimulus as part of an inflammatory response; this leads to the production, by an NADH dependent system, of hydrogen peroxide (H2O2), superoxide anions and hydroxyl radicals, resulting in an increase in their intracellular or extracellular levels.
Identifier: GO:0002536
Parent terms: is a production of molecular mediator involved in inflammatory response; is a respiratory burst involved in defense response
